macrophages
Homo sapiens, Harmonizome dataset GeneRIF Biological Term Annotations

Set type: biological term
Association: gene-biological term associations from literature-supported statements describing functions of genes
Measurement: association by literature curation

Genes (875):
ABCA1, ABCB1, ABCC11, ABCC8, ABCG1, ABL1, ACAT1, ACE, ACKR2, ACLY, ACO1, ACOD1, ACP5, ACTA2, ACTG2, ADAM10, ADAM17, ADAM19, ADAMTS1, ADAMTS4, ADAMTS5, ADCYAP1R1, ADGRE2, ADGRE5, ADIPOQ,
ADIPOR1, ADM, ADORA2A, ADORA3, ADRA1A, AFP, AGER, AGPAT1, AGT, AGTR1, AHR, AIF1, AIM2, AKR1B1, AKT1, AKT2, ALOX12, ALOX15, ALOX15B, ALOX5, ANGPT2, ANGPTL1, ANGPTL4, ANK3, ANKRD1,
ANO1, ANPEP, ANTXR2, ANXA1, ANXA2, ANXA5, APBA3, APCS, APEX1, APOA1, APOBEC3A, APOBEC3C, APOBEC3G, APOBR, APOC1, APOC2, APOC4, APOE, APOH, APP, ARG1, ARHGEF1, ARHGEF6, ARL4C, ARNT,
ARPC4, ASAH2, ASGR1, ASGR2, ATF1, ATF3, ATF6, ATP6V0A2, B2M, B3GAT1, BAD, BCL2, BCL2A1, BCL2L1, BCL2L11, BCL3, BDKRB1, BDKRB2, BECN1, BMP2, BMP4, BMP6, BMP7, BSG, BST2,
C1QA, C1QB, C1QC, C3, C3AR1, C5AR1, C5AR2, CACNA1C, CALR, CAMP, CAPG, CASP1, CASP10, CASP3, CASP4, CASP6, CASP8, CAT, CAV1, CBLB, CCL11, CCL13, CCL15, CCL16, CCL17,
CCL18, CCL19, CCL2, CCL20, CCL22, CCL24, CCL25, CCL26, CCL4, CCL5, CCL7, CCL8, CCNT1, CCR1, CCR2, CCR5, CCR6, CCR7, CCR8, CD14, CD163, CD1A, CD1D, CD200, CD200R1,
CD209, CD274, CD28, CD36, CD4, CD40, CD40LG, CD44, CD47, CD63, CD68, CD7, CD80, CD83, CD86, CDA, CDC42, CDC42EP1, CDH1, CDK9, CDKN1A, CEACAM5, CEBPA, CEBPB, CEBPD,
CEL, CES1, CETP, CFTR, CH25H, CHI3L1, CHIA, CHID1, CHIT1, CHUK, CIITA, CLCA1, CLEC4E, CLEC5A, CLEC7A, CMKLR1, CNR1, CNR2, COL3A1, CORO1A, CP, CPD, CPM, CR1, CRH,
CRHBP, CRHR1, CRHR2, CRP, CRYAB, CSF1, CSF1R, CSF2, CSF3, CSTB, CSTF2, CTAG1B, CTNNA1, CTNNB1, CTSB, CTSE, CTSF, CTSG, CTSL, CTSS, CTSV, CX3CL1, CX3CR1, CXCL10, CXCL12,
CXCL13, CXCL16, CXCL17, CXCL2, CXCL5, CXCL8, CXCL9, CXCR1, CXCR2, CXCR3, CXCR4, CYBA, CYBB, CYCS, CYP19A1, CYP27A1, CYP27B1, CYP2C8, CYP2J2, DAB2, DDIT3, DDR1, DEFA1, DEFB103B, DEFB4A,
DICER1, DKK1, DLL4, DMBT1, DNM1, DPP8, DPP9, DUSP1, DYRK1A, DZIP3, EBAG9, EDN1, EDN2, EGF, EGFR, EGLN3, EGR1, ELANE, ELN, ENG, ENO1, EPAS1, EPO, EPOR, ERBB2,
ESR1, ESR2, ESRRB, ETS2, F10, F13A1, F13B, F2, F2RL1, F3, F7, FABP4, FAS, FASLG, FBN1, FCAMR, FCAR, FCER2, FCGR1A, FCGR2A, FCGR3A, FCN1, FERMT2, FLII, FLNA,
FLT1, FN1, FOLR2, FOXA1, FOXD3, FOXO1, FOXP3, FPR1, FPR2, FPR3, FTH1, FURIN, FZD5, GAB3, GAS6, GBP1, GBP2, GC, GDF15, GHRL, GJA4, GLRX, GLS, GLS2, GMFG,
GOLGA4, GPBAR1, GPC3, GPER1, GPNMB, GPR132, GPR15, GPR183, GPR65, GPS2, GPX1, GRB2, GRN, GSTO1, GTF2H2, GZMB, HAMP, HCAR2, HCK, HDAC7, HEBP1, HFE, HGF, HGS, HIF1A,
HLA-C, HLA-DQB1, HLA-DRB1, HLA-E, HLA-G, HMGB1, HMGCR, HMOX1, HNRNPD, HOXA9, HP, HPGDS, HPSE, HRG, HRH1, HSD11B1, HSP90B1, HSPA1A, HSPA5, HSPA6, HSPB1, HSPB2, HSPD1, ICAM1, ICAM3,
ICOSLG, IDO1, IER3, IFI16, IFNA1, IFNA2, IFNB1, IFNE, IFNG, IFNGR1, IFNGR2, IFNL1, IFNL2, IGFBP3, IGHE, IKBKB, IL10, IL11, IL12A, IL12B, IL13, IL13RA1, IL15, IL16, IL17A,
IL17D, IL17F, IL18, IL19, IL1A, IL1B, IL1RN, IL20, IL21, IL22, IL23A, IL27, IL3, IL31, IL32, IL33, IL4, IL4R, IL6, IL7, IL7R, INHBA, IRAK3, IRF1, IRF3,
IRF7, IRF8, IRGM, IRS2, ITGA2B, ITGA4, ITGAL, ITGAM, ITGAV, ITGAX, ITGB2, ITGB3, ITGB5, JAK2, JMJD6, JUN, KAT5, KCNA3, KCNA5, KCNJ2, KCNMA1, KCNN4, KCTD13, KDR, KIR2DL4,
KIT, KLF1, KLF2, KLF6, KLK1, KLRC2, KPNA2, L1CAM, LAIR1, LAMA1, LAMA5, LCK, LCP1, LDB2, LDLR, LEP, LGALS1, LGALS3, LGALS9, LIPC, LIPG, LPCAT3, LPIN1, LPIN2, LPL,
LRP1, LRRFIP2, LY96, LYVE1, M6PR, MAF, MAFB, MAGOH, MAGOHB, MAP2K4, MAP3K5, MAP3K8, MAPK1, MAPK14, MAPK3, MAPK8, MAPK9, MARCKS, MARCO, MBL2, MCL1, MDK, MEF2A, MEF2D, MEFV,
MEP1B, MERTK, MFGE8, MFN2, MICB, MIF, MIR124-1, MIR124-2, MIR124-3, MIR126, MIR142, MIR146A, MIR155, MIR17, MIR181A1, MIR20A, MIR21, MIR223, MIR24-1, MIR328, MIR34A, MIR511, MIR92A1, MIRLET7A1, MME,
MMP1, MMP11, MMP12, MMP13, MMP14, MMP2, MMP27, MMP7, MMP9, MOK, MPEG1, MPO, MRC1, MRC2, MSR1, MT1F, MTOR, MUC1, MUC2, MUC5AC, MUC5B, MYC, MYD88, MYDGF, NAMPT,
NAPSA, NCEH1, NCK1, NDRG2, NEU1, NEU3, NEU4, NEWENTRY, NFE2L2, NFKB1, NFKBIA, NGF, NLRC4, NLRP2, NLRP3, NOD2, NOS2, NOTCH1, NOX4, NR1H2, NR1H3, NR1H4, NR3C1, NR4A1, NR4A2,
NR4A3, NRP1, NRP2, NTN1, NTS, NUCLEOLIN, ODC1, OLR1, OSM, OXER1, P2RX1, P2RX4, P2RX7, P2RY11, P2RY2, PADI2, PAK1, PAK4, PANX1, PARP1, PAWR, PBX1, PCSK5, PCSK9, PDCD1,
PDCD1LG2, PDCD6IP, PDE1B, PDE4A, PDE7A, PDE8A, PDGFC, PDYN, PECAM1, PF4, PGF, PHLDB2, PIK3CA, PIK3CB, PIK3CG, PITPNM3, PKNOX1, PLA1A, PLA2G10, PLA2G2A, PLA2G2D, PLA2G4A, PLA2G5, PLA2G7, PLAU,
PLAUR, PLCB1, PLD2, PLG, PLIN1, PLIN2, PLIN3, PLTP, PLXNA1, PLXNA2, PLXNA3, PMP22, PON1, PON2, POSTN, PPARA, PPARD, PPARG, PPARGC1A, PPIB, PPT1, PRDX1, PRDX2, PRKAA1, PRKACA,
PRKCA, PRKCB, PRKCD, PRKCH, PRKCZ, PRKN, PROS1, PROZ, PRTN3, PSMD4, PTEN, PTGER1, PTGS1, PTGS2, PTK2, PTK2B, PTP4A3, PTPN1, PTPN6, PTPRJ, PTX3, PVR, PYY, RAB14, RAB5A,
RAB8A, RAC1, RAD23A, RAP1A, RAPGEF3, RARA, RARRES2, RASL11B, RB1, RBP4, RELA, RELB, RETN, RFXANK, RHOA, RHOB, RIGI, RIOX2, RIPK4, RRM2, RXRA, S100A4, S100A8, S100A9, S1PR1,
SAA1, SAMHD1, SCARB1, SCARB2, SCD, SCN5A, SCN8A, SDC4, SECTM1, SELE, SEMA3C, SERPINE1, SERPINE2, SERPINF1, SFTPA1, SFTPB, SFTPD, SIGLEC1, SIGLEC11, SIGLEC16, SIGLEC7, SIGLEC9, SIRPA, SIRT1, SLAMF1,
SLC11A1, SLC11A2, SLC15A1, SLC16A4, SLC2A1, SLC2A3, SLC2A5, SLC39A14, SLC40A1, SLC44A1, SLC46A1, SLC48A1, SLC4A1, SLC7A7, SLC8A1, SLC8A3, SLPI, SLURP1, SMAD1, SMAD2, SMAD3, SMAD4, SMPDL3A, SNAI2, SNAP23,
SNCA, SNRNP35, SOAT2, SOCS1, SOCS3, SOD1, SOD2, SP1, SPARC, SPI1, SPINT1, SPINT2, SPN, SPP1, SQSTM1, SRA1, SRC, SREBF1, SREBF2, SST, ST3GAL5, STAB1, STAR, STAT1, STAT2,
STAT3, STAT5A, STAT6, SUMO2, SYK, TAC1, TACR1, TACR2, TAP1, TAP2, TBXAS1, TCF4, TERT, TET2, TFPI2, TFRC, TGFA, TGFB1, TGFB2, TGFBI, TGFBR1, TGFBR2, TGM2, THBS1, TICAM1,
TIMP1, TLN1, TLR10, TLR2, TLR3, TLR4, TLR6, TLR7, TLR8, TLR9, TMEM26, TMPRSS2, TMSB4X, TNC, TNF, TNFAIP3, TNFRSF12A, TNFRSF1A, TNFRSF1B, TNFRSF6B, TNFSF10, TNFSF11, TNFSF12, TNFSF13, TNFSF13B,
TNFSF15, TNFSF18, TNIP3, TP53, TRAF2, TRAF5, TRAF6, TRAV24, TREM1, TREM2, TRIM22, TSC2, TSC22D3, TSG101, TSPO, TULP1, TWIST1, TXN, TXNIP, TYMP, UCN2, UCP2, UNC5B, UTS2R, UVRAG,
VASH1, VASH2, VCAN, VDR, VEGFA, VEGFC, VEGFD, VIM, VIPR1, VIPR2, VPS33B, VPS4B, VSIG4, VTCN1, WAS, WNT1, WNT5A, XCL2, YBX1, YWHAZ, YY1, ZAP70, ZFP36, ZNF148, ZNF175
